Organism: Mus musculus
Source: Enrichr library MGI Mammalian Phenotype Level 4 2024
Set type: genes associated with a phenotype
Resource: http://www.informatics.jax.org/

Genes (15):
Ager, Bmp3, Cnmd, Grem2, Idua, Khdrbs1, Mstn, Nbr1, Nos2, Ostf1, Siglec15, Smurf1, Sost, Sqstm1, Tyrobp

Gene list: Increased Bone Mineral Density Of Femur MP:0020011
